Set: SS18
Organism: Homo sapiens
Source: Harmonizome dataset MSigDB Cancer Gene Co-expression Modules
Set type: co-expressed gene
Association: gene-gene associations by co-expression of genes across collections of microarray samples
Measurement: gene expression by microarray or RNA-seq
synovial sarcoma translocation, chromosome 18.  (NCBI Entrez Gene Database, 6760)
Link: http://www.broadinstitute.org/gsea/msigdb/cards/MORF_SS18

Genes (61):
- RERE (arginine-glutamic acid dipeptide repeats)
- ATRX (ATRX chromatin remodeler)
- METAP1 (methionyl aminopeptidase 1)
- ENTREP3 (endosomal transmembrane epsin interactor 3)
- SMAD2 (SMAD family member 2)
- CSTF3 (cleavage stimulation factor subunit 3)
- SSR1 (signal sequence receptor subunit 1)
- NFYB (nuclear transcription factor Y subunit beta)
- SFSWAP (splicing factor SWAP)
- NFATC2IP (nuclear factor of activated T cells 2 interacting protein)
- SLC25A11 (solute carrier family 25 member 11)
- CLPX (caseinolytic mitochondrial matrix peptidase chaperone subunit X)
- LEPROTL1 (leptin receptor overlapping transcript like 1)
- SH2B1 (SH2B adaptor protein 1)
- CSNK1D (casein kinase 1 delta)
- DDB1 (damage specific DNA binding protein 1)
- INPP5E (inositol polyphosphate-5-phosphatase E)
- SS18 (SS18 subunit of BAF chromatin remodeling complex)
- TPR (translocated promoter region, nuclear basket protein)
- MFN2 (mitofusin 2)
- TMEM94 (transmembrane protein 94)
- PCGF1 (polycomb group ring finger 1)
- DRAP1 (DR1 associated protein 1)
- TAF2 (TATA-box binding protein associated factor 2)
- TMEM11 (transmembrane protein 11)
- PRKAG1 (protein kinase AMP-activated non-catalytic subunit gamma 1)
- PIK3R2 (phosphoinositide-3-kinase regulatory subunit 2)
- B4GALT3 (beta-1,4-galactosyltransferase 3)
- JRK (Jrk helix-turn-helix protein)
- RPRD2 (regulation of nuclear pre-mRNA domain containing 2)
- BAHD1 (bromo adjacent homology domain containing 1)
- NELFB (negative elongation factor complex member B)
- MTX1 (metaxin 1)
- PIGB (phosphatidylinositol glycan anchor biosynthesis class B)
- PIK3CB (phosphatidylinositol-4,5-bisphosphate 3-kinase catalytic subunit beta)
- DIMT1 (DIM1 rRNA methyltransferase and ribosome maturation factor)
- CDK13 (cyclin dependent kinase 13)
- PRKCSH (PRKCSH beta subunit of glucosidase II)
- PIGF (phosphatidylinositol glycan anchor biosynthesis class F)
- CNOT2 (CCR4-NOT transcription complex subunit 2)
- MRE11 (MRE11 double strand break repair nuclease)
- PDXDC1 (pyridoxal dependent decarboxylase domain containing 1)
- DNAJC7 (DnaJ heat shock protein family (Hsp40) member C7)
- KPNA6 (karyopherin subunit alpha 6)
- IRF2 (interferon regulatory factor 2)
- BPHL (biphenyl hydrolase like)
- SEC31A (SEC31 homolog A, COPII component)
- PLIN3 (perilipin 3)
- AGPAT1 (1-acylglycerol-3-phosphate O-acyltransferase 1)
- MEA1 (male-enhanced antigen 1)
- TAF9 (TATA-box binding protein associated factor 9)
- ZBTB11 (zinc finger and BTB domain containing 11)
- FANCG (FA complementation group G)
- TTF2 (transcription termination factor 2)
- PARN (poly(A)-specific ribonuclease)
- CHD3 (chromodomain helicase DNA binding protein 3)
- RBBP8 (RB binding protein 8, endonuclease)
- NUP62 (nucleoporin 62)
- FRYL (FRY like transcription coactivator)
- ENTREP1 (endosomal transmembrane epsin interactor 1)
- CPSF4 (cleavage and polyadenylation specific factor 4)
